Relations of Homo sapiens LRCH4 in curated interaction databases, through Pathway Commons

LRCH4 interacts with CA8 (IntAct/BioGRID) [PMID 16169070]; CDKN1B (IntAct/BioGRID) [PMID 34591612]; CYB5R3 (IntAct/BioGRID) [PMID 32296183]; DCPS (BioGRID) [PMID 29478914]; DOCK6 (IntAct/BioGRID) [PMID 32203420]; DOCK7 (IntAct/BioGRID) [PMID 24255178, 29467281, 32203420]; DOCK8 (IntAct/BioGRID) [PMID 28514442, 32203420, 33961781]; E2F1 (BIND) [PMID 12808131]; ELOVL7 (IntAct/BioGRID) [PMID 32296183]; ESR1 (IntAct/BioGRID) [PMID 31527615]; ESR2 (BioGRID) [PMID 29509190]; FBXW11 (BioGRID) [PMID 25332235]; H2BC18 (IntAct/BioGRID) [PMID 30021884]; HNF4A (BIND) [PMID 14988562]; HSD17B11 (IntAct/BioGRID) [PMID 32296183]; ISM2 (BioGRID) [PMID 33961781]; KASH5 (IntAct/BioGRID) [PMID 32296183]; KRT40 (IntAct/BioGRID) [PMID 25416956]; KRTAP10-7 (IntAct/BioGRID) [PMID 25416956]; KRTAP10-8 (IntAct/BioGRID) [PMID 25416956]; LRCH1 (BioGRID) [PMID 33961781]; LRCH3 (IntAct/BioGRID) [PMID 28514442, 33961781]; MAX (BIND) [PMID 12808131]; MDFI (IntAct/BioGRID) [PMID 16189514, 19060904]; MYO6 (IntAct/BioGRID) [PMID 29467281].
LRCH4 interacts with NOTCH2NLA (IntAct/BioGRID) [PMID 25416956]; PRKN (BioGRID) [PMID 35256949]; RAB7A (BioGRID) [PMID 34432599]; RBBP6 (BioGRID) [PMID 18851979]; RETREG3 (IntAct/BioGRID) [PMID 32296183]; RNASEK (IntAct/BioGRID) [PMID 32296183]; RTN4 (IntAct/BioGRID) [PMID 16189514, 35271311]; SPOP (BioGRID) [PMID 28805822]; SUGT1 (IntAct/BioGRID) [PMID 24255178]; TADA2A (BioGRID) [PMID 20508642]; TAF1 (BIND) [PMID 12808131]; ZRANB1 (BioGRID) [PMID 35944360].